Transcription factor: NFE2 (nuclear factor, erythroid 2)
Species: Homo sapiens
Database: ChEA3 tissue library, skin
Content: genes co-expressed with the factor in samples of this tissue

Co-expressed genes (300):
RP13-254B10.1, CEACAMP3, RP11-453E17.4, RP11-700P18.2, RP5-1042K10.12, ZNF547, RP11-553K23.2, RP11-702F3.2, ELL3, DASS-312M4.10, RP11-630D6.1, AGGF1P1, RP11-302F12.4, RP11-336N8.2, RP11-344N17.6, ADAM20, FOLR1, RP1-203P18.1, PRELID3BP10, RP5-1132H15.3, BDH2P1, RP4-612B18.3, ZNF815P, GPR179, RPEP2,
ST13P16, BUD31P2, RP11-651P23.2, RP11-160C18.2, AC079809.2, DIXDC1, NXF3, NDUFAF4P3, THG1L, DAMA-236L13.19, RPL36AP10, NDUFB4P4, SUB1P2, TPI1P1, ZNF671, ECE2, SNRPCP1, CR769776.3, RP3-341D10.1, AP000936.5, RP11-93I21.2, ZNF45, RP1-199J3.5, RP5-998G20.1, CDH16,
MRPS10P2, RP11-447H19.2, OXSM, CYP51A1P2, BNIP3P5, PDZK1IP1, PDCL3P4, SAA4, AE000658.25, MYL7, NDUFC2-KCTD14, AGGF1P2, RAB41, RP1-232L24.4, C10orf95, SAA2-SAA4, IFITM1, PITX3, PSME1, RPL21P136, RP11-446P9.1, TM6SF2, XXBAC-BPG181B23.6, RPS3AP32, OR7E62P,
HSPA1L, ASS1P4, UBBP3, CPA5, CTSLP4, RP11-342M1.6, AL590763.16, CTSLP6, RP11-471G13.2, RPL34P22, RAET1G, RPL23AP53, RP11-296A16.1, RP11-536C10.1, UBE2L6, RP11-344G13.2, PRUNE1P1, RP11-54C4.2, TRAV26-1, GYG1P2, ZNF433, CIAPIN1, RP11-571F15.2, TMEM179B, RPL12P40,
ACY1, STARD5, RPL7AP64, GPR162, RABGGTA, VDAC1P13, CBX1P3, PSMB9, DHRS1, PRDX2, IFI35, VDAC1P4, RP11-488L18.6, RP11-32B5.5, RPS19, RP11-115A15.4, CLEC4A, ZSWIM3, OR6M1, CAMP, CA2, TOMM22P3, TPI1, RP11-168A11.4, RP11-557J10.3,
UQCC2, TMX2-CTNND1, ELOB, ISG20, AC003958.6, OR7E100P, FNTAP1, RP6-127F18.2, F12, DUSP13B, GAST, RP11-1319K7.1, RP11-195E2.2, UQCR10, DAO, CYP2J2, SIMC1, LIN37, ROMO1, GRAMD4P8, DAQB-143M3.10, IFI30, CCNB1IP1P3, SAA2, EIF4A1P3,
LAMP5, OR7E91P, SRY, YY1P2, TRAFD1, ANKRD36BP1, MED14P1, NDUFA3, CTD-2139B15.1, TBC1D21, RNF113A, ZKSCAN8P1, PARS2, POLR1C, BPIFB6, CENPCP1, TLK2P1, SIRPB2, MCEE, RP11-3J11.1, VGLL1, PAICSP3, OR51F5P, RP1-13D10.5, GJB5,
GKN1, OR7E10P, IPO8P1, ECH1, PGLYRP4, FDPSP7, PSENEN, RP11-182N22.7, OR10P1, FAM162A, BTBD6P1, ZP1, RASL12, DDX50P2, STAG3L1, RP11-510M2.7, BDP1P, SPATA31F2P, CDK2AP2P1, IFI27, OAS1, TECR, PGAP2, AC002398.9, RP11-61F5.1,
MRPS14, PUDPP1, RP11-54I5.1, SNRPCP20, RP11-560I19.2, UTY, SMIM11, RP11-86K22.1, DPPA2P1, RP11-363I22.3, AC024592.12, SUGCT, RP11-571E6.4, TREM2, RP11-428P16.2, PSMB3, TPM3P6, RP11-411B6.6, CR848007.5, LAMTOR2, GAPDHP47, SMIM26, DASS-161H22.6, VAMP8, ZNF691,
OR5B17, MPP1, PHB1P15, RPL13AP25, PNKD, PPY, LY6G6C, RP11-397P13.7, SMIM22, LITAF, IFITM3, RP11-603J24.7, TREML1, ATP6V1G2-DDX39B, BCL9P1, NAIF1, ACTR5, RDM1, MRGPRX3, CH507-42P11.2, MTND5P30, RPSAP55, EDEM2, OR2T11, MFSD8,
ASS1P9, AKAP4, DDX47, USP18, PLP2, PABPC1P5, COX6B1, MARK2P13, SSR4, ROR2, WHR1, EEF1DP7, OR7E21P, RPS21P4, TMEM258, SCNM1, RP11-439I14.1, THYN1, CCDC51, COX6A1, SMR3A, OR6C2, OR4C3, EIF6, C19orf53,
GSTT1, OR10K1, OR52J3, EOLA1, RP4-593M8.1, ZP3, NAA20, GDF2, NBDY, COX14, HMGB1P29, CTD-2158P22.4, C3P1, FNTB, PSME2, TATDN1P1, GLULP3, CHRND, INTS12, RPUSD4, OR4D2, DQX1, OR10H4, TEX13A, TPRX1
